Ciprofloxacin hydrochloride
Homo sapiens, DSigDB

Evidence: approved drug, PubChem bioassay activity

Targets (2):
- ABCB1 (ATP binding cassette subfamily B member 1)
- TDP1 (tyrosyl-DNA phosphodiesterase 1): Potency 5.7007 uM
